Organism: Homo sapiens
Source: Enrichr library ARCHS4 Kinases Coexp
Set type: genes whose expression correlates most with the named gene across public RNA-seq samples
Resource: http://amp.pharm.mssm.edu/archs4

Genes (298):
ADAM19, OR5E1P, RP11-722G7.1, FAM234B, CDK7, ARL6IP1, SLC5A4, TMPOP2, RP11-113C12.4, LAPTM4B, GYPE, RPSAP16, MIXL1, CRIPTO3, TBL1XR1, LAPTM4A, CLCP1, TUBG2, ZNF91, BAG4, SAR1A, RUFY2, TMTC3, EEA1, CEP290,
NBEA, COL5A2, SLC5A9, HAPLN1, LDB2, HAS2, PSKH2, GTF2E1, ETNK1, ZNF826P, ENPP7P8, SLC30A7, MCF2L2, OSBPL9P4, UBA6, SYNC, TMEM41B, BMPER, RARS2, OSTC, FAM20A, RBM7, UNC50, PAFAH1B2, CCDC127,
STK26, LRRCC1, MANEA, RAB17, DCPH1, BPIFB9P, COL6A4P2, CCNG1, SKIL, RHOBTB3, FAM117B, ATG12, DSCAM, KDM5B, CHCHD4P3, RAP2B, KLF8, SLC35A3, RBBP4, EIF1AX, SUCLA2, RPS23P1, ST8SIA1, FGD6, RP11-119D9.4,
MAGEB3, EML4, ENPP7P4, TMSB15B, XRRA1, CAVIN4, CLHC1, TUT4, ARSB, RAB40A, EOMES, MRPL22, GRIA4, PDHA1, OXTR, SMU1, LSM12, SNHG33, ADCY10, YWHAZ, PPP1CB, PABPC4L, WNT3, ANKRD46, RIPPLY1,
RP11-168P6.2, TMEM14B, MAPK1IP1L, TCF4, OTX2, SERPINB9, ABRAXAS2, FZD5, CNTNAP2, EIF2S3, NXPH2, IDH1, EIF4E, AC008746.5, CALM2, BMP2, NODAL, MMP16, SBNO1, FAM86GP, MAF, GYPB, SLCO2A1, HMGB1P14, CTSV,
PCMTD2, SLC2A3, BRWD1, STEAP1B, LGR5, THSD7B, ZNF571, RP11-82O19.2, MOSPD1, CYP26A1, CTC-287O8.1, SERHL2, PLSCR2, CNOT7, GATA6, PDHB, IGDCC4, RGS8, FREM1, MSMO1, C18orf54, LEFTY2, FNBP1L, CER1, FZD7,
ARHGAP42, RP11-533K9.3, LRIG3, DAB1, SLC25A13, OVCH2, SALL4, WDR72, PLRG1, BFAR, SERINC5, ST8SIA4, SHISA2, TMEM135, DCP2, NRXN3, BET1, RP11-90D4.4, DAAM1, RP11-758I14.3, SGPL1, RASL12, OSTCP8, CDH2, BNIP3P17,
OCLM, CCDC90B, DCUN1D1, TCEAL8, C6orf62, TRMT44, ARSLP1, AMER2, CWC27, RAB41, DMP1, NUDT4, CTD-2311M21.2, JKAMP, DACT2, MAGEB17, RFPL3, RP11-119H12.3, HIGD1A, FAM184A, AP1S2, LRRC7, MDH1, HNRNPH1, PMS2CL,
PCNP, ABCA1, CECR7, CCDC141, DYNC1I1, SLC6A1, MKLN1, DKK4, CAMK2D, LIFR, CTC-260E6.9, AGL, PSMB5, RP13-726E6.2, MORF4L1, FGF17, RDX, GATA4, B4GALT4, RAP2C, BNIP3P22, UBA3, CRIPTO, SLC44A1, CPSF1P1,
AC007875.2, GRPR, RPS3AP34, UBBP5, FSHR, ARL4D, RNF152, ZDHHC2, DCX, SIAH3, CCNYL1, STRN3, DYNAP, PAK5, ZIC3, VEZT, ZIC2, RP11-1109M24.7, ZNF518B, MGST2, MIMS1, RFPL2, ACSM4, TCEAL9, RBM18,
TULP4, MEPE, ARSL, MARK1, DGKI, ZNF730, SNRPCP9, PHACTR2, C1GALT1, CCKBR, ARHGAP28, BDP1P, ENPP7P14, JTBP1, HSPD1P11, MYCT1, CALCR, DNAJC15, MCC, SPMIP5, WNK3, TLK1, STC1, PUS7L, UBE2V2,
P3H2, NLGN4X, LMNTD1, CBR4, GSC, ZNF791, ENPP7P1, CCDC81, RAB18, RP11-1396O13.2, PTGR1, TRPC4, LYG2, BEX3, ZNF814, SEMA3E, AF196972.3, ABCD4, SMAD2, ROR2, ACOX3, HSFY3P, OR52A1

Gene set: ERBB4 human kinase ARCHS4 coexpression
